ZNF277 (zinc finger protein 277)
Homo sapiens, ChEA3 tissue library, pancreas

Content: genes co-expressed with the factor in samples of this tissue

Co-expressed genes (300):
RPL34 ZFAND1 CAMLG RPL32 RPS6 CRBN FAM204A NDUFA5 IGBP1 RPL31 COX7A2L TATDN3 SYF2 COMMD8 TOMM7 LRRC75A FUNDC1 PEX2 ANAPC10 PPA2 RPL21 LSM6 MCMDC2 RPL14 RPL17-C18orf32
SMIM20 MTHFD2L EAPP UFSP2 CHMP5 RPS27A RPL22 MRPS33 RWDD1 PRPF18 NOAZFP AMZ2P1 DCTN6 CHCHD7 CCDC59 SMIM19 RPS15A BEX5 PACRG PFDN5 PLEKHA3 ING3 TCEAL8 CISD2 LYRM9
THOC7 ZNF583 RPL12 RP11-385J1.3 GLRX MPC1 DYNC2LI1 FUNDC2 CETN2 CGRRF1 ELAC1 ZNG1B RCHY1 ARL5A TBPL1 RSL24D1 ACYP2 HELQ RPL35A PET117 YBEY CYB5A RPS4X RPS20 UBA52
RPL11 FBXO4 GNG10 RPL24 BET1 TSNAX DTWD1 OARD1 CNBD2 COX7C ZNF22 GTPBP8 SEC11A RPL36AL SRP19 DPH5 PPHLN1 LYRM1 SMIM8 ZNF563 NACA ATG10 IER3IP1 AUH HOPX
NSMCE2 KCNJ2 UBE2F RPL5 NDUFS4 TCEAL1 LSM1 ZNHIT3 NFU1 RTRAF COQ10B EIF3H IDNK ZNF90 FAM229B TIMM9 MCEE RPL22L1 POLR3GL PIGP GTF2B POLR1D ZSWIM7 C7orf25 SARNP
CDC40 CFAP36 SLU7 EMC3 NCALD RPL17 FAM227B RAB28 GET1 MCUB PNPLA4 BRK1 RTCA MEAF6 CCDC152 CDC26 LCMT2 PLGRKT SERF1A BLOC1S2 DEMA1 UBE2B NDUFB5 CTC-451P13.1 CNTD1
EIF1B RNF7 FRG1 PCTP TPMT SREK1IP1 MORN2 DRAM2 ETFRF1 MTRES1 NSUN3 NTAQ1 OSTF1 RP11-864N7.2 NSL1 NSA2 EIF2A TASP1 CTC-260F20.3 TTC32 ZFAND6 RPL15 AL592183.1 TIGD6 CDC37L1
RSPH9 TMEM242 IMMP2L FSCN3 SPDYA RABGEF1 IFT20 LYPLAL1 RDH14 NUDT2 RNF113A AMN1 SNX2 RP11-722G7.1 ZBED11 CHMP2B COA5 SAP18 PRXL2C TMEM14A RNF13 RFESD LIPT1 HMGN5 ZNG1A
RAB9A NECAB1 ATP6V1C2 TXNL1 SLC9B1 CTD-2550O8.5 RPL26 SLC25A51 UQCRB SMIM12 CEP15 SLC25A26 MAGEH1 C17orf75 SDHAF4 COX16 SMIM11 KIF9 PIGBOS1 LSM8 DNAJC24 LIAS PUS3 BCAS2 ATP5F1AP2
PIP4P2 RAB4A TANK GTF2H5 RP11-558O12.1 LENG1 SAYSD1 LRRC69 ARL3 SELENOK PRMT9 ALG5 METTL5 NRBF2 DCK RPS23 ZCRB1 C3orf38 ZNF350 C11orf58 DMAC1 RPL13A RP11-170N16.1 BTF3L4 KRABD1
RP11-331G2.6 KIAA1143 DDTL ZNF717 CIMIP6 RPL7 NMRK1 ARL14EP BLOC1S5 MED4 MRPS18C EBAG9 MRPS31 THAP5 IFT57 THG1L SNX22 ABRAXAS1 FTLP4 FGFR1OP2 RPS25 DUSP11 COMMD6 FAM133DP RPS28
ANAPC16 C1D LZIC ACP1 RP11-208P4.1 ABRACL CCDC25 NACA4P CCNH AIG1 RPL36A-HNRNPH2 NKAPL PLCXD2 DIABLO ARG2 SPINK2 FBXO8 RPL31P59 SNAPC5 TMEM68 YEATS4 DLEU1 SVBP ZNF669 DGCR6
